Organism: Homo sapiens
Source: Enrichr library Rare Diseases AutoRIF Gene Lists
Set type: genes associated with a disease
Resource: https://amp.pharm.mssm.edu/geneshot/

Genes (125):
- ABO (ABO, alpha 1-3-N-acetylgalactosaminyltransferase and alpha 1-3-galactosyltransferase)
- AFP (alpha fetoprotein)
- ALB (albumin)
- APCS (amyloid P component, serum)
- APP (amyloid beta precursor protein)
- ARC (activity regulated cytoskeleton associated protein)
- BAD (BCL2 associated agonist of cell death)
- BIN1 (bridging integrator 1)
- BOC (BOC cell adhesion associated, oncogene regulated)
- C2 (complement C2)
- CA2 (carbonic anhydrase 2)
- CARS1 (cysteinyl-tRNA synthetase 1)
- CASP3 (caspase 3)
- CCL11 (C-C motif chemokine ligand 11)
- CCL13 (C-C motif chemokine ligand 13)
- CCL17 (C-C motif chemokine ligand 17)
- CCL18 (C-C motif chemokine ligand 18)
- CCL20 (C-C motif chemokine ligand 20)
- CCL22 (C-C motif chemokine ligand 22)
- CCL24 (C-C motif chemokine ligand 24)
- CCL26 (C-C motif chemokine ligand 26)
- CCL3 (C-C motif chemokine ligand 3)
- CCL4 (C-C motif chemokine ligand 4)
- CCL5 (C-C motif chemokine ligand 5)
- CCL7 (C-C motif chemokine ligand 7)
- CCNB1 (cyclin B1)
- CD274 (CD274 molecule)
- CD28 (CD28 molecule)
- CD34 (CD34 molecule)
- CD38 (CD38 molecule)
- CD4 (CD4 molecule)
- CD40 (CD40 molecule)
- CD44 (CD44 molecule (IN blood group))
- CD68 (CD68 molecule)
- CD69 (CD69 molecule)
- CD80 (CD80 molecule)
- CD83 (CD83 molecule)
- CD86 (CD86 molecule)
- CDKN1A (cyclin dependent kinase inhibitor 1A)
- CIC (capicua transcriptional repressor)
- CIT (citron rho-interacting serine/threonine kinase)
- CRP (C-reactive protein)
- CXCL1 (C-X-C motif chemokine ligand 1)
- CXCL12 (C-X-C motif chemokine ligand 12)
- CXCL9 (C-X-C motif chemokine ligand 9)
- CYP2D6 (cytochrome P450 family 2 subfamily D member 6 (gene/pseudogene))
- CYP3A4 (cytochrome P450 family 3 subfamily A member 4)
- CYP3A5 (cytochrome P450 family 3 subfamily A member 5)
- DPT (dermatopontin)
- EFS (embryonal Fyn-associated substrate)
- EGF (epidermal growth factor)
- EGFR (epidermal growth factor receptor)
- EMP2 (epithelial membrane protein 2)
- EPC1 (enhancer of polycomb 1)
- ERAS (ES cell expressed Ras)
- FAP (fibroblast activation protein alpha)
- FGL2 (fibrinogen like 2)
- FOXP3 (forkhead box P3)
- GADD45B (growth arrest and DNA damage inducible beta)
- GADD45G (growth arrest and DNA damage inducible gamma)
- GAL (galanin and GMAP prepropeptide)
- GALP (galanin like peptide)
- GAN (gigaxonin)
- GAPDH (glyceraldehyde-3-phosphate dehydrogenase)
- GPT (glutamic--pyruvic transaminase)
- HIF1A (hypoxia inducible factor 1 subunit alpha)
- HLA-A (major histocompatibility complex, class I, A)
- HLA-B (major histocompatibility complex, class I, B)
- HLA-DQB1 (major histocompatibility complex, class II, DQ beta 1)
- HLA-DRB1 (major histocompatibility complex, class II, DR beta 1)
- HP (haptoglobin)
- IL10 (interleukin 10)
- IL13 (interleukin 13)
- IL17C (interleukin 17C)
- IL2RA (interleukin 2 receptor subunit alpha)
- IL5 (interleukin 5)
- IMMT (inner membrane mitochondrial protein)
- KARS1 (lysyl-tRNA synthetase 1)
- KIT (KIT proto-oncogene, receptor tyrosine kinase)
- KLRK1 (killer cell lectin like receptor K1)
- LAG3 (lymphocyte activating 3)
- LIPI (lipase I)
- LTB (lymphotoxin beta)
- MAL (mal, T cell differentiation protein (MAL blood group))
- MARS1 (methionyl-tRNA synthetase 1)
- MBP (myelin basic protein)
- ME2 (malic enzyme 2)
- MICA (MHC class I polypeptide-related sequence A)
- MIP (major intrinsic protein of lens fiber)
- MOS (MOS proto-oncogene, serine/threonine kinase)
- MUSK (muscle associated receptor tyrosine kinase)
- MVD (mevalonate diphosphate decarboxylase)
- NLK (nemo like kinase)
- NONO (non-POU domain containing octamer binding)
- NR1I3 (nuclear receptor subfamily 1 group I member 3)
- NRL (neural retina leucine zipper)
- NUCLEOLIN (nucleolin multifunctional protein)
- PCNA (proliferating cell nuclear antigen)
- PDCD1 (programmed cell death 1)
- PGR (progesterone receptor)
- PLK1 (polo like kinase 1)
- POLE (DNA polymerase epsilon, catalytic subunit)
- RAN (RAN, member RAS oncogene family)
- REN (renin)
- RHO (rhodopsin)
- RPL37 (ribosomal protein L37)
- SCT (secretin)
- SMAD2 (SMAD family member 2)
- SMAD4 (SMAD family member 4)
- SMAD7 (SMAD family member 7)
- SOX2 (SRY-box transcription factor 2)
- SRC (SRC proto-oncogene, non-receptor tyrosine kinase)
- SRL (sarcalumenin)
- STAR (steroidogenic acute regulatory protein)
- TANK (TRAF family member associated NFKB activator)
- TAP1 (transporter 1, ATP binding cassette subfamily B member)
- TAP2 (transporter 2, ATP binding cassette subfamily B member)
- TF (transferrin)
- TGFB1 (transforming growth factor beta 1)
- TLR2 (toll like receptor 2)
- TLR4 (toll like receptor 4)
- TNF (tumor necrosis factor)
- TNFSF8 (TNF superfamily member 8)
- TP53 (tumor protein p53)
- TSPAN14 (tetraspanin 14)

Gene set: Alveolar echinococcosis
